skin development
Homo sapiens, Harmonizome dataset GO Biological Process Annotations 2023

The process whose specific outcome is the progression of the skin over time, from its formation to the mature structure. The skin is the external membranous integument of an animal. In vertebrates the skin generally consists of two layers, an outer nonsensitive and nonvascular epidermis (cuticle or skarfskin) composed of cells which are constantly growing and multiplying in the deeper, and being thrown off in the superficial layers, as well as an inner vascular dermis (cutis, corium or true skin) composed mostly of connective tissue. (Gene Ontology, GO_0043588)

Link: http://amigo.geneontology.org/amigo/term/GO_0043588
Set type: biological process
Association: gene-biological process associations from curated gene annotations
Measurement: association by literature curation

Genes (69):
ABCA12, ABCB6, ACER1, ADAM9, AHDC1, AKR1C3, ANXA1, ASAH1, ASCL4, ASPRV1, ATP7A, BCR, CASP3, CDSN, CERS3, CFLAR, CLIC4, COL1A1, COL1A2, COL3A1, COL5A1, COL5A2, COL5A3, CSTA, DACT2,
DHCR24, DLL1, DSP, EPHA2, EREG, ERRFI1, EVPL, FGFR1, GATA6, ITGA3, ITGA6, ITGB4, IVL, JAG1, KRT10, KRT16, KRT9, LORICRIN, MED1, OPN3, PDGFA, PIP5K1A, PKD1, POU2F3, PPP3CA,
RYR1, S100A7, SCEL, SLC2A10, SPRR1A, SPRR1B, SPRR2B, SPRR2F, SPRR2G, SPRR3, ST14, TGM1, TGM3, TXNIP, UGCG, VPS33B, WNT10A, WNT16, WNT5A
